Phenotype: resistance to chemicals: increased (toxaphene) (part 1 of 2)
Species: Saccharomyces cerevisiae S288C
Database: Saccharomyces Genome Database phenotype annotations
Parent terms: is a resistance to chemicals: increased

Genes whose perturbation gives this phenotype (542):
- RPS30A: null, homozygous diploid, systematic mutation set PMID:24260565
- FET5: null, homozygous diploid, systematic mutation set PMID:24260565
- ETR1 (enoyl-): null, homozygous diploid, systematic mutation set PMID:24260565
- YCR087C-A: null, homozygous diploid, systematic mutation set PMID:24260565
- MDG1: null, homozygous diploid, systematic mutation set PMID:24260565
- ART5: null, homozygous diploid, systematic mutation set PMID:24260565
- GTB1: null, homozygous diploid, systematic mutation set PMID:24260565
- TDA8: null, homozygous diploid, systematic mutation set PMID:24260565
- AIR2: null, homozygous diploid, systematic mutation set PMID:24260565
- YDL041W: null, homozygous diploid, systematic mutation set PMID:24260565
- BER1: null, homozygous diploid, systematic mutation set PMID:24260565
- ABF1: null, homozygous diploid, systematic mutation set PMID:24260565
- MAG2: null, homozygous diploid, systematic mutation set PMID:24260565
- YDR124W: null, homozygous diploid, systematic mutation set PMID:24260565
- YOX1: null, homozygous diploid, systematic mutation set PMID:24260565
- RRP8: null, homozygous diploid, systematic mutation set PMID:24260565
- YOP1: null, homozygous diploid, systematic mutation set PMID:24260565
- SGF29: null, homozygous diploid, systematic mutation set PMID:24260565
- UGA2: null, homozygous diploid, systematic mutation set PMID:24260565
- TFS1: null, homozygous diploid, systematic mutation set PMID:24260565
- YPQ2: null, homozygous diploid, systematic mutation set PMID:24260565
- MSA2 (Msa2p): null, homozygous diploid, systematic mutation set PMID:24260565
- HIR2: null, homozygous diploid, systematic mutation set PMID:24260565
- KTA1 (K62 aerolysin-like protein KTA1): null, homozygous diploid, systematic mutation set PMID:24260565
- EMP47: null, homozygous diploid, systematic mutation set PMID:24260565
- YJR079W: null, homozygous diploid, systematic mutation set PMID:24260565
- YER135C: null, homozygous diploid, systematic mutation set PMID:24260565
- RAD27: null, homozygous diploid, systematic mutation set PMID:24260565
- YBR184W: null, homozygous diploid, systematic mutation set PMID:24260565
- ASF2: null, homozygous diploid, systematic mutation set PMID:24260565
- GDE1: null, homozygous diploid, systematic mutation set PMID:24260565
- MDL1: null, homozygous diploid, systematic mutation set PMID:24260565
- YKR104W (uncharacterized protein): null, homozygous diploid, systematic mutation set PMID:24260565
- IRC19: null, homozygous diploid, systematic mutation set PMID:24260565
- ECM38: null, homozygous diploid, systematic mutation set PMID:24260565
- GRX8: null, homozygous diploid, systematic mutation set PMID:24260565
- KIN2: null, homozygous diploid, systematic mutation set PMID:24260565
- EST3: null, homozygous diploid, systematic mutation set PMID:24260565
- COS1: null, homozygous diploid, systematic mutation set PMID:24260565
- YNL115C: null, homozygous diploid, systematic mutation set PMID:24260565
- BRO1: null, homozygous diploid, systematic mutation set PMID:24260565
- MSS51: null, homozygous diploid, systematic mutation set PMID:24260565
- CBC2: null, homozygous diploid, systematic mutation set PMID:24260565
- OPI7: null, homozygous diploid, systematic mutation set PMID:24260565
- RPS11B: null, homozygous diploid, systematic mutation set PMID:24260565
- VPS501: null, homozygous diploid, systematic mutation set PMID:24260565
- VAC7: null, homozygous diploid, systematic mutation set PMID:24260565
- CQD2: null, homozygous diploid, systematic mutation set PMID:24260565
- ITT1: null, homozygous diploid, systematic mutation set PMID:24260565
- YPR096C: null, homozygous diploid, systematic mutation set PMID:24260565
- SPO16: null, homozygous diploid, systematic mutation set PMID:24260565
- RPL26A: null, homozygous diploid, systematic mutation set PMID:24260565
- YGL114W: null, homozygous diploid, systematic mutation set PMID:24260565
- PPR1: null, homozygous diploid, systematic mutation set PMID:24260565
- HMX1: null, homozygous diploid, systematic mutation set PMID:24260565
- YKU70: null, homozygous diploid, systematic mutation set PMID:24260565
- RGA2: null, homozygous diploid, systematic mutation set PMID:24260565
- VTA1: null, homozygous diploid, systematic mutation set PMID:24260565
- YML119W: null, homozygous diploid, systematic mutation set PMID:24260565
- SLI15: null, homozygous diploid, systematic mutation set PMID:24260565
- RPS7B: null, homozygous diploid, systematic mutation set PMID:24260565
- MRM1: null, homozygous diploid, systematic mutation set PMID:24260565
- YNL140C: null, homozygous diploid, systematic mutation set PMID:24260565
- VPS25: null, homozygous diploid, systematic mutation set PMID:24260565
- SRL2: null, homozygous diploid, systematic mutation set PMID:24260565
- MTC5: null, homozygous diploid, systematic mutation set PMID:24260565
- LEU4: null, homozygous diploid, systematic mutation set PMID:24260565
- RNH70: null, homozygous diploid, systematic mutation set PMID:24260565
- EDE1: null, homozygous diploid, systematic mutation set PMID:24260565
- HMG1: null, homozygous diploid, systematic mutation set PMID:24260565
- MRH4: null, homozygous diploid, systematic mutation set PMID:24260565
- KCC4 (serine/threonine protein kinase): null, homozygous diploid, systematic mutation set PMID:24260565
- TAN1: null, homozygous diploid, systematic mutation set PMID:24260565
- CCW14: null, homozygous diploid, systematic mutation set PMID:24260565
- SKI2: null, homozygous diploid, systematic mutation set PMID:24260565
- PNC1 (nicotinamidase): null, homozygous diploid, systematic mutation set PMID:24260565
- NST1: null, homozygous diploid, systematic mutation set PMID:24260565
- YLR255C: null, homozygous diploid, systematic mutation set PMID:24260565
- LDB19: null, homozygous diploid, systematic mutation set PMID:24260565
- YOR062C (uncharacterized protein): null, homozygous diploid, systematic mutation set PMID:24260565
- RAS2: null, homozygous diploid, systematic mutation set PMID:24260565
- YLR217W: null, homozygous diploid, systematic mutation set PMID:24260565
- PPH22: null, homozygous diploid, systematic mutation set PMID:24260565
- IAT4: null, homozygous diploid, systematic mutation set PMID:24260565
- YMR119W-A: null, homozygous diploid, systematic mutation set PMID:24260565
- YPR053C: null, homozygous diploid, systematic mutation set PMID:24260565
- EFT2 (elongation factor 2): null, homozygous diploid, systematic mutation set PMID:24260565
- IZH3: null, homozygous diploid, systematic mutation set PMID:24260565
- HRQ1: null, homozygous diploid, systematic mutation set PMID:24260565
- CPR6 (peptidylprolyl isomerase CPR6): null, homozygous diploid, systematic mutation set PMID:24260565
- MGR3: null, homozygous diploid, systematic mutation set PMID:24260565
- ULS1: null, homozygous diploid, systematic mutation set PMID:24260565
- YLR257W: null, homozygous diploid, systematic mutation set PMID:24260565
- NAM2: null, homozygous diploid, systematic mutation set PMID:24260565
- PSY1: null, homozygous diploid, systematic mutation set PMID:24260565
- SRP40: null, homozygous diploid, systematic mutation set PMID:24260565
- PER33: null, homozygous diploid, systematic mutation set PMID:24260565
- ERC1 (Erc1p): null, homozygous diploid, systematic mutation set PMID:24260565
- RPL8B: null, homozygous diploid, systematic mutation set PMID:24260565
- ICT1: null, homozygous diploid, systematic mutation set PMID:24260565
- SFT2: null, homozygous diploid, systematic mutation set PMID:24260565
- RSM18: null, homozygous diploid, systematic mutation set PMID:24260565
- TUM1: null, homozygous diploid, systematic mutation set PMID:24260565
- TDA5: null, homozygous diploid, systematic mutation set PMID:24260565
- FMT1: null, homozygous diploid, systematic mutation set PMID:24260565
- RPS27A: null, homozygous diploid, systematic mutation set PMID:24260565
- UMP1: null, homozygous diploid, systematic mutation set PMID:24260565
- NEW1: null, homozygous diploid, systematic mutation set PMID:24260565
- YER152C: null, homozygous diploid, systematic mutation set PMID:24260565
- RFX1: null, homozygous diploid, systematic mutation set PMID:24260565
- HCR1: null, homozygous diploid, systematic mutation set PMID:24260565
- CDC26: null, homozygous diploid, systematic mutation set PMID:24260565
- ELP6: null, homozygous diploid, systematic mutation set PMID:24260565
- ADO1: null, homozygous diploid, systematic mutation set PMID:24260565
- RDL1: null, homozygous diploid, systematic mutation set PMID:24260565
- LEA1: null, homozygous diploid, systematic mutation set PMID:24260565
- ENT2: null, homozygous diploid, systematic mutation set PMID:24260565
- YLR225C: null, homozygous diploid, systematic mutation set PMID:24260565
- PEX30: null, homozygous diploid, systematic mutation set PMID:24260565
- NPL4: null, homozygous diploid, systematic mutation set PMID:24260565
- SEM1: null, homozygous diploid, systematic mutation set PMID:24260565
- SHE9 (She9p): null, homozygous diploid, systematic mutation set PMID:24260565
- EMP70: null, homozygous diploid, systematic mutation set PMID:24260565
- BGL2 (glucan 1,3-beta-glucosidase): null, homozygous diploid, systematic mutation set PMID:24260565
- YBR138C: null, homozygous diploid, systematic mutation set PMID:24260565
- NIT3: null, homozygous diploid, systematic mutation set PMID:24260565
- YPS3: null, homozygous diploid, systematic mutation set PMID:24260565
- VPS8: null, homozygous diploid, systematic mutation set PMID:24260565
- CLB6: null, homozygous diploid, systematic mutation set PMID:24260565
- APE2: null, homozygous diploid, systematic mutation set PMID:24260565
- AYT1: null, homozygous diploid, systematic mutation set PMID:24260565
- RRT5: null, homozygous diploid, systematic mutation set PMID:24260565
- MIX23: null, homozygous diploid, systematic mutation set PMID:24260565
- RRT16 (Dubious open reading frame; unlikely to encode a functional protein, based on available experimental and comparative sequence data; partially overlaps verified gene INP52; identified in a screen for mutants with decreased levels of rDNA transcription): null, homozygous diploid, systematic mutation set PMID:24260565
- CTT1: null, homozygous diploid, systematic mutation set PMID:24260565
- AXL1: null, homozygous diploid, systematic mutation set PMID:24260565
- AHP1: null, homozygous diploid, systematic mutation set PMID:24260565
- HSP12: null, homozygous diploid, systematic mutation set PMID:24260565
- YFL015C: null, homozygous diploid, systematic mutation set PMID:24260565
- SND2: null, homozygous diploid, systematic mutation set PMID:24260565
- CHS6: null, homozygous diploid, systematic mutation set PMID:24260565
- CCC1: null, homozygous diploid, systematic mutation set PMID:24260565
- YGR127W (uncharacterized protein): null, homozygous diploid, systematic mutation set PMID:24260565
- MRPL16: null, homozygous diploid, systematic mutation set PMID:24260565
- FYV5: null, homozygous diploid, systematic mutation set PMID:24260565
- YLR036C: null, homozygous diploid, systematic mutation set PMID:24260565
- YNL108C: null, homozygous diploid, systematic mutation set PMID:24260565
- RSA3: null, homozygous diploid, systematic mutation set PMID:24260565
- YGR242W: null, homozygous diploid, systematic mutation set PMID:24260565
- SWI4: null, homozygous diploid, systematic mutation set PMID:24260565
- FSH3 (putative serine hydrolase): null, homozygous diploid, systematic mutation set PMID:24260565
- TPO5: null, homozygous diploid, systematic mutation set PMID:24260565
- YEL023C: null, homozygous diploid, systematic mutation set PMID:24260565
- KNS1: null, homozygous diploid, systematic mutation set PMID:24260565
- DIP5: null, homozygous diploid, systematic mutation set PMID:24260565
- VHS3: null, homozygous diploid, systematic mutation set PMID:24260565
- SAE3: null, homozygous diploid, systematic mutation set PMID:24260565
- YNR005C: null, homozygous diploid, systematic mutation set PMID:24260565
- YLR108C: null, homozygous diploid, systematic mutation set PMID:24260565
- DUG1: null, homozygous diploid, systematic mutation set PMID:24260565
- PST2: null, homozygous diploid, systematic mutation set PMID:24260565
- JLP2: null, homozygous diploid, systematic mutation set PMID:24260565
- YMR294W-A: null, homozygous diploid, systematic mutation set PMID:24260565
- ABP140: null, homozygous diploid, systematic mutation set PMID:24260565
- EST1: null, homozygous diploid, systematic mutation set PMID:24260565
- YDR444W: null, homozygous diploid, systematic mutation set PMID:24260565
- BLS1: null, homozygous diploid, systematic mutation set PMID:24260565
- YPL102C: null, homozygous diploid, systematic mutation set PMID:24260565
- ARC18: null, homozygous diploid, systematic mutation set PMID:24260565
- ARE2: null, homozygous diploid, systematic mutation set PMID:24260565
- DAL7: null, homozygous diploid, systematic mutation set PMID:24260565
- ELM1: null, homozygous diploid, systematic mutation set PMID:24260565
- SRT1: null, homozygous diploid, systematic mutation set PMID:24260565
- YHR140W: null, homozygous diploid, systematic mutation set PMID:24260565
- MNN2: null, homozygous diploid, systematic mutation set PMID:24260565
- YFL063W: null, homozygous diploid, systematic mutation set PMID:24260565
- GFD1: null, homozygous diploid, systematic mutation set PMID:24260565
- MSH6: null, homozygous diploid, systematic mutation set PMID:24260565
- POT1: null, homozygous diploid, systematic mutation set PMID:24260565
- YFL040W: null, homozygous diploid, systematic mutation set PMID:24260565
- YPR126C: null, homozygous diploid, systematic mutation set PMID:24260565
- GDH2: null, homozygous diploid, systematic mutation set PMID:24260565
- LOT5: null, homozygous diploid, systematic mutation set PMID:24260565
- SLM3: null, homozygous diploid, systematic mutation set PMID:24260565
- YLR111W: null, homozygous diploid, systematic mutation set PMID:24260565
- LYS5: null, homozygous diploid, systematic mutation set PMID:24260565
- KEL3 (Kel3p): null, homozygous diploid, systematic mutation set PMID:24260565
- BDF2: null, homozygous diploid, systematic mutation set PMID:24260565
- YBR090C: null, homozygous diploid, systematic mutation set PMID:24260565
- AVL9: null, homozygous diploid, systematic mutation set PMID:24260565
- MTC7: null, homozygous diploid, systematic mutation set PMID:24260565
- MPC54: null, homozygous diploid, systematic mutation set PMID:24260565
- BNI1: null, homozygous diploid, systematic mutation set PMID:24260565
- DIT1: null, homozygous diploid, systematic mutation set PMID:24260565
- IML3: null, homozygous diploid, systematic mutation set PMID:24260565
- PNT1: null, homozygous diploid, systematic mutation set PMID:24260565
- TOM70: null, homozygous diploid, systematic mutation set PMID:24260565
- MEU1: null, homozygous diploid, systematic mutation set PMID:24260565
- GRX3: null, homozygous diploid, systematic mutation set PMID:24260565
- AIM39: null, homozygous diploid, systematic mutation set PMID:24260565
- NOP13: null, homozygous diploid, systematic mutation set PMID:24260565
- RPL6B: null, homozygous diploid, systematic mutation set PMID:24260565
- SSQ1: null, homozygous diploid, systematic mutation set PMID:24260565
- ZTA1: null, homozygous diploid, systematic mutation set PMID:24260565
- SLA1: null, homozygous diploid, systematic mutation set PMID:24260565
- AAT1: null, homozygous diploid, systematic mutation set PMID:24260565
- DFP3: null, homozygous diploid, systematic mutation set PMID:24260565
- BMT6 (25S rRNA (uracil2843-N3)-methyltransferase): null, homozygous diploid, systematic mutation set PMID:24260565
- GAL2: null, homozygous diploid, systematic mutation set PMID:24260565
- GTF1: null, homozygous diploid, systematic mutation set PMID:24260565
- GEP5: null, homozygous diploid, systematic mutation set PMID:24260565
- PCD1: null, homozygous diploid, systematic mutation set PMID:24260565
- PAP2: null, homozygous diploid, systematic mutation set PMID:24260565
- THI22: null, homozygous diploid, systematic mutation set PMID:24260565
- ATO3: null, homozygous diploid, systematic mutation set PMID:24260565
- MLO50: null, homozygous diploid, systematic mutation set PMID:24260565
- UBI4: null, homozygous diploid, systematic mutation set PMID:24260565
- AFR1: null, homozygous diploid, systematic mutation set PMID:24260565
- PAU4: null, homozygous diploid, systematic mutation set PMID:24260565
- BRE4: null, homozygous diploid, systematic mutation set PMID:24260565
- AIM22: null, homozygous diploid, systematic mutation set PMID:24260565
- DYN3: null, homozygous diploid, systematic mutation set PMID:24260565
- BUD27: null, homozygous diploid, systematic mutation set PMID:24260565
- YBR259W: null, homozygous diploid, systematic mutation set PMID:24260565
- FIG4: null, homozygous diploid, systematic mutation set PMID:24260565
- RTC2: null, homozygous diploid, systematic mutation set PMID:24260565
- YLR358C: null, homozygous diploid, systematic mutation set PMID:24260565
- SLX5 (SUMO-targeted ubiquitin ligase complex subunit SLX5): null, homozygous diploid, systematic mutation set PMID:24260565
- UBP2: null, homozygous diploid, systematic mutation set PMID:24260565
- AIM29: null, homozygous diploid, systematic mutation set PMID:24260565
- RPL19A: null, homozygous diploid, systematic mutation set PMID:24260565
- MRP21: null, homozygous diploid, systematic mutation set PMID:24260565
- SPA2: null, homozygous diploid, systematic mutation set PMID:24260565
- MYG1: null, homozygous diploid, systematic mutation set PMID:24260565
- STM1: null, homozygous diploid, systematic mutation set PMID:24260565
- SCM4: null, homozygous diploid, systematic mutation set PMID:24260565
- CKI1: null, homozygous diploid, systematic mutation set PMID:24260565
- UPS1: null, homozygous diploid, systematic mutation set PMID:24260565
- GRX6: null, homozygous diploid, systematic mutation set PMID:24260565
- YKR041W: null, homozygous diploid, systematic mutation set PMID:24260565
- ORM1: null, homozygous diploid, systematic mutation set PMID:24260565
- PET309: null, homozygous diploid, systematic mutation set PMID:24260565
- ATG36: null, homozygous diploid, systematic mutation set PMID:24260565
- IKS1: null, homozygous diploid, systematic mutation set PMID:24260565
- PBA1: null, homozygous diploid, systematic mutation set PMID:24260565
- DCK1: null, homozygous diploid, systematic mutation set PMID:24260565
- ASE1: null, homozygous diploid, systematic mutation set PMID:24260565
- SRN2: null, homozygous diploid, systematic mutation set PMID:24260565
- MRPS9: null, homozygous diploid, systematic mutation set PMID:24260565
- YFH7: null, homozygous diploid, systematic mutation set PMID:24260565
- TRM1: null, homozygous diploid, systematic mutation set PMID:24260565
- YKL131W: null, homozygous diploid, systematic mutation set PMID:24260565
- PHO91: null, homozygous diploid, systematic mutation set PMID:24260565
- FAR10: null, homozygous diploid, systematic mutation set PMID:24260565
- RPS17B: null, homozygous diploid, systematic mutation set PMID:24260565
- YLR124W: null, homozygous diploid, systematic mutation set PMID:24260565
- YIL067C: null, homozygous diploid, systematic mutation set PMID:24260565
- NNT1: null, homozygous diploid, systematic mutation set PMID:24260565
- CYC7: null, homozygous diploid, systematic mutation set PMID:24260565
- YNL109W: null, homozygous diploid, systematic mutation set PMID:24260565
- SMF3: null, homozygous diploid, systematic mutation set PMID:24260565
- PEX19: null, homozygous diploid, systematic mutation set PMID:24260565
- YKE2: null, homozygous diploid, systematic mutation set PMID:24260565
- CHO2 (phosphatidylethanolamine N-methyltransferase): null, homozygous diploid, systematic mutation set PMID:24260565
- GYP6: null, homozygous diploid, systematic mutation set PMID:24260565
- YHI9 (Yhi9p): null, homozygous diploid, systematic mutation set PMID:24260565
- SNF8: null, homozygous diploid, systematic mutation set PMID:24260565
- YMR320W: null, homozygous diploid, systematic mutation set PMID:24260565
- FRE3: null, homozygous diploid, systematic mutation set PMID:24260565
- MRPL24 (mitochondrial 54S ribosomal protein bL28m MRPL24): null, homozygous diploid, systematic mutation set PMID:24260565
- RNH202: null, homozygous diploid, systematic mutation set PMID:24260565
